Gold Sodium Thiomalate
Homo sapiens, Harmonizome dataset CTD Gene-Chemical Interactions

Link: http://ctdbase.org/detail.go?type=chem&acc=D006052
Set type: chemical
Association: gene-chemical associations by manual literature curation
Measurement: association by literature curation

Genes (12):
CD28, CHUK, FBL, IFNG, IKBKB, IL10, IL1B, IL4, IL6, NOS2, TXNRD1, TXNRD2
